TG(14:0/20:5(5Z,8Z,11Z,14Z,17Z)/20:3(5Z,8Z,11Z))
Homo sapiens, Harmonizome dataset HMDB Metabolites of Enzymes

Link: http://www.hmdb.ca/metabolites/HMDB42853
Set type: metabolite
Association: protein-metabolite associations by manual literature curation
Measurement: association by literature curation

Genes (34):
CES1 PNLIP LIPF CPT1B PNLIPRP2 P4HB PNPLA4 CEL LPL MTTP MGLL LIPC PNPLA3 PLB1 PNLIPRP1 CETP LIPA CPT1A APOA1 APOB APOC3 MOGAT1 CPT2 MOGAT3 DGAT2
LIPE APOE DGAT1 LIPG CD36 SLC27A1 APOA4 APOA5 MOGAT2
